Gene set: Mouse 229 L6 IT CTX
Species: Mus musculus
Database: Enrichr library Allen Brain Atlas 10x scRNA 2021
Set type: marker genes of a cell type
Resource: https://portal.brain-map.org/

Up-regulated or higher (281):
Rnf24 Hectd2 Samd4b Gpr162 Gm32036 Dlgap2 Atf1 Nrdc Gtpbp2 Kmt5a Lims1 Usp53 Entpd7 Prag1 Arc Lipg Dag1 Slc9a9 Cmc2 Mrpl48 Rras2 Cystm1 Cep83 GM47283 4930415C11Rik
Gm15997 Kash5 Bmp3 Gm20275 Vipr1 Gramd4 Rab36 Kdm6b Lyset Hnrnpll Sdf2l1 Snx7 F8a Ptgs2 Xpo1 Gpr26 Sbds L3mbtl3 Bcl9 Rnf217 Lyzl4 Auh Mapk4 Sertad2 Cdh4
Snd1 Per2 Sgsm1 Tiparp Rab24 Ubr5 Desi2 Mtf1 Rnf4 Tiam2 Rasa2 Fmnl1 Scaf8 Mir670hg Cdk13 Lrfn2 Fndc3b Bicdl1 Zmiz1 Whr1 Bdnf Fndc3a Fam241a Fam220a Gm15478
Dok5 Ipo5 Sertad1 Syncrip Gak Mas1 Eps15l1 Wdfy1 Bdp1 Stk40 Niban2 Mapk6 Rap1b Hmgcr Rab11fip3 Spindoc Eif2b3 Acd Kcnk10 Pds5a Pard6a Nup214 Fosl2 Ifrd1 Psmb2
Dicer1 Ets2 Acsl3 Chst11 Gpr3 Tspan31 Dek Usp28 Tet3 Ovol2 Mir9-3hg Brd2 Abhd2 Usp16 Cop1 Fos Med13 Por Adgrd1 Etv3 Magoh Gadd45b Cap1 Mms19 Csnk1d
Xbp1 Hsd17b12 2610035D17Rik Maml3 Jarid2 Tlcd2 Reps1 Sptbn4 Dnajb5 Pdgfa Gm48678 Lonrf1 Prkar2a Zfyve28 Tmem120b Odc1 Lrrfip1 Preb Kbtbd11 Cldnd1 Usp2 Mest Gadd45g Arhgef3 Fosb
Kcnq1 Arhgap23 Plpbp Clmp Ubtf Nudc Ranbp2 Arih2 Dgat1 Pip4k2a Dennd11 Cep112 Cbll1 Khdc4 Scaf4 Mex3c Gm11417 Daglb Atf6 Arhgap17 Edem3 Rai1 Prr7 Ankrd10 Alkbh5
Syt12 Prodh Sgms1 Nfil3 Fam135a Junb Golt1b Dusp6 Sergef Nr4a1 Hipk3 Etv6 Sar1a Snta1 Tamalin Psmd11 Ing2 Cdc42ep3 Gm15398 Pcnx4 Trp53inp2 Sstr2 Hax1 Zdbf2 Nop53
Nabp1 Eif3b Ndel1 Vgll4 1600020E01Rik Ism1 Jazf1 Bcor Rundc3b Cgref1 Cbl Zfp667 Noct Nin Rgs2 Btrc Cramp1 Pcnx1 Phlpp1 Slc25a32 Plekhg5 Mn1 Sir2l1 Rgs9 Map7
Rbm15 Megf11 Nptx2 Srxn1 Cdk11b Ccnl1 Fbxo33 Zfc3h1 Telo2 Dgcr6 Mcmbp Smad7 Mia3 Pcsk1 Nr4a3 Srgap1 Actn1 Bmpr1b Fndc9 Cdkn1a Cisd2 Sik2 Dcun1d5 Arfgap2 Ahctf1
Mirg Trank1 Aprt Lsm12 Pabpc4 Stx4a Lipe Spty2d1 Ppp1r37 Cdyl Tmem11 Rassf5 Crem Ppp1r11 Gprasp1 Akap13 Mamld1 Pdzd2 Hars1 Dot1l Senp2 Tex2 Spry2 Gm37240 Mgat5
Mcl1 Ccdc6 Ugcg Ccar1 Gmeb2 Msmo1

Down-regulated or lower (41):
- Kcna2 (potassium voltage-gated channel, shaker-related subfamily, member 2)
- Rpl27-ps3 (ribosomal protein L27, pseudogene 3)
- Rps18 (ribosomal protein S18)
- Gemin7 (gem nuclear organelle associated protein 7)
- Cdr1os (cerebellar degeneration related antigen 1, opposite strand)
- Rpl7 (ribosomal protein L7)
- Bicral (BRD4 interacting chromatin remodeling complex associated protein like)
- Rpl18 (ribosomal protein L18)
- Smim10l1 (small integral membrane protein 10 like 1)
- Clasp2 (CLIP associating protein 2)
- Kantr (Kdm5c adjacent non-coding transcript)
- Rpl35rt (ribosomal protein L35, retrotransposed)
- 1500011B03Rik (RIKEN cDNA 1500011B03 gene)
- Eml6 (echinoderm microtubule associated protein like 6)
- Reps2 (RALBP1 associated Eps domain containing protein 2)
- Selenom (selenoprotein M)
- Gm10036 (predicted gene 10036)
- Bcl11a (BCL11 transcription factor A)
- Syne1 (spectrin repeat containing, nuclear envelope 1)
- H2az2 (H2A.Z histone variant 2)
- Rtl8a (retrotransposon Gag like 8A)
- Rpl34 (ribosomal protein L34)
- Eef1a1 (eukaryotic translation elongation factor 1 alpha 1)
- Nalcn (sodium leak channel, non-selective)
- Naca (nascent polypeptide-associated complex alpha polypeptide)
- Rps10 (ribosomal protein S10)
- Kcnj3 (potassium inwardly-rectifying channel, subfamily J, member 3)
- Tnrc6b (trinucleotide repeat containing 6b)
- Tmsb10b (thymosin beta 10b)
- Scaper (S phase cyclin A-associated protein in the ER)
- Scn1a (sodium channel, voltage-gated, type I, alpha)
- Ksr2 (kinase suppressor of ras 2)
- Gm9493 (predicted gene 9493)
- Disp2 (dispatched RND transporter family member 2)
- Edil3 (EGF-like repeats and discoidin I-like domains 3)
- Rps18-ps5 (ribosomal protein S18, pseudogene 5)
- Rora (RAR-related orphan receptor alpha)
- Rgs17 (regulator of G-protein signaling 17)
- Hdac8 (histone deacetylase 8)
- Epb41l3 (erythrocyte membrane protein band 4.1 like 3)
- Rtraf (RNA transcription, translation and transport factor)
